Organism: Homo sapiens
Source: Enrichr library BioPlex 2017
Set type: proteins that physically interact with the named protein or belong to its complex
Resource: http://bioplex.hms.harvard.edu/

Genes (25):
- CCNG1 (cyclin G1)
- COPS2 (COP9 signalosome subunit 2)
- COPS3 (COP9 signalosome subunit 3)
- COPS5 (COP9 signalosome subunit 5)
- COPS6 (COP9 signalosome subunit 6)
- COPS7B (COP9 signalosome subunit 7B)
- COPS8 (COP9 signalosome subunit 8)
- CRBN (cereblon)
- CRYBA4 (crystallin beta A4)
- DCAF11 (DDB1 and CUL4 associated factor 11)
- DCAF12L2 (DDB1 and CUL4 associated factor 12 like 2)
- DCAF4 (DDB1 and CUL4 associated factor 4)
- DCAF4L1 (DDB1 and CUL4 associated factor 4 like 1)
- DCAF4L2 (DDB1 and CUL4 associated factor 4 like 2)
- DCAF8 (DDB1 and CUL4 associated factor 8)
- DDB2 (damage specific DNA binding protein 2)
- DET1 (DET1 partner of COP1 E3 ubiquitin ligase)
- GCNT3 (glucosaminyl (N-acetyl) transferase 3, mucin type)
- GLMN (glomulin)
- LINC01587 (long independently transcribed non-coding RNA 1587)
- MRPS11 (mitochondrial ribosomal protein S11)
- SLC9D1 (solute carrier family 9 member D1)
- TMEM43 (transmembrane protein 43)
- TRPC4AP (transient receptor potential cation channel subfamily C member 4 associated protein)
- WDTC1 (WD and tetratricopeptide repeats 1)

Gene list: CUL4B
